Organism: Danio rerio
Source: Alliance of Genome Resources disease annotations
Evidence codes: IEA electronic annotation

Associated genes (1):
- chst14 (carbohydrate sulfotransferase 14): implicated via orthology, IEA based on CHST14 (Hsa), Chst14 (Mmu)

Disease: Ehlers-Danlos syndrome musculocontractural type 1
An Ehlers-Danlos syndrome that is characterized by distinctive craniofacial dysmorphism, congenital contractures of thumbs and fingers, clubfeet, severe kyphoscoliosis, muscular hypotonia, hyperextensible thin skin with easy bruisability and atrophic scarring, wrinkled palms, joint hypermobility, and ocular involvement and that has material basis in homozygous or compound heterozygous mutation in the CHST14 gene on chromosome 15q14.
Identifier: DOID:0080736
Synonyms: adducted thumb, clubfoot, and progressive joint and skin laxity syndrome; adducted thumb-clubfoot syndrome; adducted thumbs Dundar type; ATCS; CHST14-RELATED CONDITION; CHST14-RELATED DISORDERS
Parent terms: is a autosomal recessive disease; is a Ehlers-Danlos syndrome
